Phenotype: Reduced circulating aldolase concentration
Species: Homo sapiens
Database: Human Phenotype Ontology gene annotations
Description: Concentration of fructose 1,6-bisphosphate aldolase in the blood circulation below the lower limit of normal.
Identifier: HP:0012545
Synonyms: Reduced aldolase level
Parent terms: is a Abnormal circulating aldolase concentration

Genes with this phenotype in their diseases (2):
- ALDOA (aldolase, fructose-bisphosphate A): Glycogen storage disease due to aldolase A deficiency (ORPHA:57, very frequent)
- ALDOB (aldolase, fructose-bisphosphate B): Hereditary fructose intolerance (ORPHA:469, very frequent)
